Organism: Xenopus laevis
Source: Gene Ontology annotations
Aspect: biological process
Evidence codes: ISO sequence orthology

Genes annotated directly (1):
- fzd4.S (frizzled class receptor 4 S homeolog): acts upstream of or within, ISO PMID:11044615

GO term: retinal blood vessel morphogenesis
The process whose specific outcome is the progression of a blood vessel of the retina over time, from its formation to the mature structure.
Identifier: GO:0061304
Parent terms: is a blood vessel morphogenesis; is a retina vasculature morphogenesis in camera-type eye
